Disease: X-linked female-restricted neurodegenerative disorder with Parkinsonism and cognitive impairment
Species: Rattus norvegicus
Database: Alliance of Genome Resources disease annotations
Description: A Parkinsonism that occurs in females characterized by progressive parkinsonism movement abnormalities associated with variable cognitive impairment and/or psychiatric abnormalities that has material basis in heterozygous mutation in the SLC9A6 gene on chromosome Xq26.
Identifier: DOID:0070827
Synonyms: NDPACX; neurodegenerative disorder, X-linked, female-restricted, with parkinsonism and cognitive impairment
Parent terms: is a X-linked dominant disease; is a Parkinsonism; is a neurodegenerative disease; is a cognitive disorder
Evidence codes: IEA electronic annotation

Associated genes (1):
- Slc9a6 (solute carrier family 9 member A6): implicated via orthology, IEA based on SLC9A6 (Hsa)
